UST
Homo sapiens, Enrichr library BioPlex 2017

Set type: proteins that physically interact with the named protein or belong to its complex
Resource: http://bioplex.hms.harvard.edu/

Genes (17):
INHBE, BPNT2, PON2, SLC27A6, OMA1, MAN1A1, CANX, GOLIM4, LDLR, XYLT2, GLG1, OCIAD1, PPT2, DCAKD, MRAP2, JAG2, ERO1B
